Disease: seminoma
Species: Drosophila melanogaster
Database: Alliance of Genome Resources disease annotations
Description: A germinoma that has material basis in cells that make sperm and eggs.
Identifier: DOID:4440
Synonyms: pure seminoma; seminomas
Parent terms: is a germ cell cancer; is a germinoma
Evidence codes: IEA electronic annotation

Associated genes (27):
- Alp1 (Alkaline phosphatase 1): implicated via orthology, IEA based on PHO8 (Sce)
- Alp10 (Alkaline phosphatase 10): implicated via orthology, IEA based on PHO8 (Sce)
- Alp11 (Alkaline phosphatase 11): implicated via orthology, IEA based on PHO8 (Sce)
- Alp12 (Alkaline phosphatase 12): implicated via orthology, IEA based on PHO8 (Sce)
- Alp2 (Alkaline phosphatase 2): implicated via orthology, IEA based on PHO8 (Sce)
- Alp4 (Alkaline phosphatase 4): implicated via orthology, IEA based on PHO8 (Sce)
- Alp5 (Alkaline phosphatase 5): implicated via orthology, IEA based on PHO8 (Sce)
- Alp6 (Alkaline phosphatase 6): implicated via orthology, IEA based on PHO8 (Sce)
- Alp7 (Alkaline phosphatase 7): implicated via orthology, IEA based on PHO8 (Sce)
- Alp8 (Alkaline phosphatase 8): implicated via orthology, IEA based on PHO8 (Sce)
- Alp9 (Alkaline phosphatase 9): implicated via orthology, IEA based on PHO8 (Sce)
- arm (armadillo): marker via orthology, IEA based on JUP (Hsa)
- csul (capsuleen): marker via orthology, IEA based on PRMT5 (Hsa)
- CycD (Cyclin D): marker via orthology, IEA based on CCND2 (Hsa)
- dtr (defective transmitter release): implicated via orthology, IEA based on dnaaf1 (Dre)
- Hmbs (Hydroxymethylbilane synthase): marker via orthology, IEA based on HMBS (Hsa)
- InR (Insulin-like receptor): marker via orthology, IEA based on INSR (Hsa)
- lok (loki): marker via orthology, IEA based on CHEK2 (Hsa)
- Med (Medea): implicated via orthology, IEA based on SMAD4 (Hsa)
- PCNA (Proliferating cell nuclear antigen): marker via orthology, IEA based on PCNA (Hsa)
- PCNA2 (Proliferating cell nuclear antigen 2): marker via orthology, IEA based on PCNA (Hsa)
- phu (phurba tashi): implicated via orthology, IEA based on PHO8 (Sce)
- Pvr (PDGF- and VEGF-receptor related): marker via orthology, IEA based on PDGFRA (Hsa) | implicated via orthology, IEA based on KIT (Hsa)
- Ras85D (Ras oncogene at 85D): implicated via orthology, IEA based on HRAS (Hsa), KRAS (Hsa)
- Rbf2 (Retinoblastoma-family protein 2): marker via orthology, IEA based on RB1 (Hsa)
- Set (Set): marker via orthology, IEA based on TSPY1 (Hsa)
- XRCC1 (XRCC1): implicated via orthology, IEA based on XRCC1 (Hsa)
